# intrinsic component of plasma membrane

Organism: Homo sapiens
Source: Harmonizome dataset COMPARTMENTS Curated Protein Localization Evidence Scores
Set type: cellular component
Association: protein-cellular component associations by integrating evidence from manual literature curation
Measurement: association by literature curation

The component of the plasma membrane consisting of gene products and protein complexes that have some covalently attached part (e.g. peptide sequence or GPI anchor), which spans or is embedded in one or both leaflets of the membrane. (Gene Ontology, GO_0031226)

Genes (1311):
ITGA8, ITGA1, ITGA2, ITGA3, ITGA4, ITGAV, ITGAL, ITGAD, MAGT1, LRRC26, NPC1, SLC17A3, ATP7B, GABBR1, HLA-B, NOTCH4, NOTCH2, RAPGEF2, STOM, CALY, GCGR, FLRT1, FLRT3, FLRT2, CD28,
CD27, NLGN4X, NCR1, TRABD2A, NRCAM, HTR1D, SCNN1B, SCNN1A, GLRB, EPHA3, EPHA2, EPHA1, SLC4A1, ITGB1, ITGB3, ITGB2, ITGB5, ITGB7, ITGB8, TAAR5, ABCB5, ITGA10, ITGA11, CD58, STIM1,
C8A, HLA-DQA1, HLA-DQA2, CHRNA4, CHRNA7, CHRNA2, CHRNA3, MDGA1, CXADR, PCM1, P2RX2, GRIN3A, MS4A2, MUC12, RASGRP3, XG, CRHR1, MIEN1, DRD5, PARD3, TNFRSF21, HTR1A, TREH, NPHS2, CD59,
SLC11A1, SLC52A1, SLC52A3, SLC52A2, CALHM1, HPN, ACVR1, ESYT2, ESYT3, CXCR2, DLL1, KCNS1, KCNMA1, ZNRF3, PLA2R1, SLC14A1, GRIN1, CSF2RB, EREG, PLSCR1, HVCN1, CCDC6, STAB1, STAB2, CAV2,
KIR3DL1, CHRFAM7A, CYBB, FRS2, PDGFRB, PDGFRA, TYRO3, MME, RHBG, MAEA, SLITRK6, DCSTAMP, CHRM2, KCNJ16, CD81, CD8A, RTN4RL1, RTN4RL2, IL10RB, CELSR1, SLC34A1, SLC34A2, GRIK3, GLRA1, TRGC2,
BCAP31, PGAP6, SGMS2, JAM2, CACNG7, NRG3, CORIN, CD34, APCDD1, CD3E, CD3G, GRM4, GRM6, GRM7, FLT1, COL25A1, SDC4, EPHB3, EPHB1, EPHB4, SLC22A6, CHRNB1, CHRNB2, CHRNB4, HBEGF,
ATP1A4, ATP1A3, HLA-DPA1, GRIN2B, GRIN2A, HLA-DRB3, SLC43A1, GNRHR, LGR5, LGR4, TUSC3, TFR2, ATP8B1, MCOLN1, ACVRL1, PLP1, CR1, CD63, KCNIP2, GLRA2, CACNB2, PLPP1, NCKAP1L, TRPV5, TRPV6,
FGFR4, FGFR2, FGFR3, RET, GPR20, KCNMB3, KCNMB2, KCNMB4, PLXNB1, SNAP25, TNFSF11, ORAI1, OPRL1, SLC30A5, SCNN1G, SIGLEC9, FOLR2, SLC16A1, SLC16A7, SLC22A13, RNF43, IL17RA, OPRD1, NCF1C, TRPC3,
HYAL2, NCF1, NCF4, IFNAR2, IRAK1, ACVR1C, GABBR2, TM4SF1, BACE1, DCBLD2, SLC35G2, CD164, CCRL2, CD1D, CD1E, CD1A, ENPEP, SCN2B, GPR55, EFNA5, JAG1, ALK, CD5, CD2, CD9,
FOLR1, GJA1, NTRK1, NTRK2, SLC22A17, SLC22A14, SLC22A11, GGTLC2, TOLLIP, GGT2P, GGT1, GGT6, GGT7, GGT5, PTPRU, PTPRO, PTPRM, PTPRK, GGTLC1, GGTLC3, SLC25A13, LRP12, CD44, CALCR, ULBP2,
ULBP3, ULBP1, HCN2, HCN4, TMEM11, HLA-DRA, IFNLR1, TEK, S1PR1, PI4K2A, TLR4, IFNL1, INSRR, GJD3, KDR, SLC22A1, PILRB, PKHD1, CD72, GGTA1P, SLC2A1, CEACAM1, RHCG, SEMA4D, SCN4B,
KIR2DL3, KIR2DL2, GPR35, PTH1R, SLC7A10, ITGA9, ITGA5, TRHR, ITGAX, ITGAM, ITGAE, IGF2R, ART1, ART3, UPK2, ITGA2B, LPAR1, EBP, LNPEP, FCER1A, EVI2B, SLC18A3, SLC18A2, SLC17A4, SLC17A5,
SLC17A1, SLC17A2, ADRA2A, ADRA2B, ADRA2C, MARCO, SMPD2, NPY2R, CNR1, CNR2, ADAM17, ADCY3, ADCY9, SLC22A2, PCDHAC2, OPN1MW, KCNA4, KCNA5, KCNA2, KCNA3, KCNA1, HFE, SLC7A6, SLC7A1, RASA3,
SPTA1, TSPAN12, TSPAN13, NMBR, GPC1, GPC3, GPC4, GPC5, GPC6, CLEC1A, CLEC1B, CSF1R, LYPD3, FAT1, CLEC4A, RYK, NCR3, SCN1B, EMB, PDPN, GPR65, GPR68, NLGN1, EPOR, HS6ST1,
SLC23A2, HTR1B, AGER, GRIA4, EPHA8, EPHA4, MC3R, SLC4A4, SLC4A3, IGSF6, ITGB4, ITGB6, IL9R, RCE1, ABCB4, KCNV1, CCKBR, MSR1, CHRNA5, CHRNA6, MUC4, PTH2R, RHBDL1, NPY1R, EPGN,
SLC31A1, SLC31A2, PCDHA10, PCDHA13, P2RX1, P2RX3, P2RX5, P2RX4, P2RX6, FZD10, THBD, GRIN3B, PCDH12, COL17A1, IL15, MS4A1, KCNN1, RRH, SHISA9, CRHR2, OR1E2, TMBIM6, DRD4, DRD3, ENTPD1,
PROCR, TBXA2R, GABRR1, GABRR2, IL36R, TNFRSF25, SLC29A2, SLC29A1, CLEC4M, SLC12A4, HTR1E, HTR1F, OSM, NPHS1, HNRNPM, CD52, CD55, TCIRG1, NPFFR2, F2RL3, F2RL2, F2RL1, CNTNAP1, ELAPOR1, ADAM2,
ADAM8, SLC7A9, PRKD1, BPI, TPSG1, DCLK1, NOX1, CYSLTR1, PTGIR, ICAM3, CXCR3, CXCR6, CXCR5, PALM, AQP6, AQP7, AQP5, AQP8, AQP9, ADORA1, ADORA3, SLCO2A1, IRAG2, TNF, GPR15,
GPR12, GPR19, SIT1, TM7SF2, GP9, GP5, GP6, CTLA4, LCT, NPY4R, GABRB1, GABRB3, OPRK1, KCNA6, SLC13A2, SLC13A4, BTN2A1, OR10J1, BFAR, CNPY2, SYPL1, APP, APLNR, CSF2RA, CALCRL,
OLR1, IL4R, ABCG1, PKD2, PKD1, KCNK5, KCNK6, KCNK1, KCNK3, LDLR, PODXL2, GAL3ST1, FLVCR1, INSR, GP1BA, GP1BB, EDNRA, EDNRB, APOM, PTPRZ1, STBD1, AXL, LRRC32, KIR3DL2, IL13RA1,
SIGMAR1, HTR2A, HTR2C, NIPSNAP2, MPZL1, MET, GABRQ, GABRE, GABRD, TM9SF2, KCNC1, KCNC3, NGFR, OR3A2, GRIA3, LY75, ACVR2A, ACVR2B, CYBA, ROR2, ROR1, GPR50, CSPG4, CSPG5, HCAR2,
TSPAN31, TRIM27, F2R, NTSR2, NTSR1, IL1RAP, CSF3R, MMD, SLC24A1, MC5R, LPAR2, LPAR3, LPAR4, GPER1, C5AR1, RGR, SCN3B, SLC7A8, SLC7A7, SLC7A2, FADS2, ROM1, FUT1, GHR, PLXND1,
CHRM5, CHRM4, CHRM3, CHRM1, SLC5A3, HS3ST3B1, KCNJ11, KCNJ10, KCNJ15, KCNJ14, TNFRSF10C, CLCA2, CLCA1, CLCA4, AQP1, RHAG, LAMP1, TRPM1, TRPM2, CD83, CD82, CD84, SLC8A1, CD8B, KIR2DS4,
KCNH4, KCNH1, KCNH2, SLC28A1, CLCNKA, CLCNKB, FCAR, HTR4, ADRA1A, ADRA1B, ADRA1D, GABRG2, GRIK1, GRIK2, GRIK4, XCR1, XPR1, CASR, ADAM23, ADAM29, M6PR, MST1R, SLC19A1, NTNG1, NTNG2,
THY1, OPN1SW, MMP14, MMP15, MMP16, MMP17, GPRC5A, GPRC5C, GPR17, OPN1LW, GPR176, LANCL1, SCTR, ANPEP, LTB4R, PSEN2, PSEN1, VIPR2, VIPR1, CACNG8, CACNG3, ICAM5, ICAM2, ICAM1, NUMB,
SSPN, CD226, CLEC2B, CLEC2D, CD33, CD36, FXYD2, FXYD3, FXYD1, CCR10, OR52A1, GRM5, GRM1, MICA, TPO, FLT4, TSHR, IL23R, SDC1, SGCE, SGCB, CNTN2, ANKH, FOLH1, RAMP1,
RAMP3, RAMP2, ABCC1, PHB1, EPHB2, TIE1, SLC10A2, GPA33, MC2R, TENM1, STEAP1, DSCAM, OSMR, SLC22A4, SLC22A7, SLC22A3, ABCA1, SCN8A, EFNB2, NMUR1, NCR2, TNFSF4, MAS1, MPP3, MPP2,
MPP1, SPTB, CHRNB3, PLXNA2, GRPR, SPN, ATP2A2, ATP1A2, ATP1A1, NRXN3, NRXN1, ASGR1, SYNDIG1, CLCN1, CLCN5, MRC1, SLC39A14, MPL, MPZ, GRIN2C, IL6ST, IL2RB, IL2RG, MMP24, B3GNT3,
RHO, RHD, IL6R, PTK7, LGR6, PHEX, OR1D4, OR1D2, STX8, TFRC, MLNR, CX3CR1, CLEC5A, CD69, KCNE2, KCNE1, KCNE5, SLC28A2, GPR183, SLCO1B1, RAB26, YKT6, SLC3A1, CD151, ADRM1,
PCDH8, PCDH1, PCDH7, PTGER1, PTGER2, PTGER3, NKG7, TNFRSF9, TNFRSF4, GUCY2D, GUCY2F, BSG, OXTR, HAS1, HAS2, HAS3, CA4, TRPV1, TRPV2, FGFR1, AVPR2, PTGFR, TRAT1, SDCBP, SLC39A2,
SLC39A6, HCRTR2, SCN5A, VAMP1, VAMP2, SLC23A1, GPR22, GPR21, GPR25, PLXNB2, SLC20A2, SLC20A1, PSENEN, GYPA, GYPC, GYPE, TNFSF12, TNFSF10, SSTR3, SSTR2, SSTR5, SSTR4, ATP1B4, ATP1B2, ATP1B3,
ATP1B1, GABRA5, GABRA4, GABRA6, GABRA3, GRIA2, GRIA1, NPY5R, NEU3, MUSK, SLC30A3, EFNA4, EFNA3, EFNA1, SIGLEC6, SIGLEC7, CLPTM1, CD300C, OPN1MW2, KTN1, NINJ2, SLC16A8, SLC16A3, SLC16A2, SLC16A4,
SLC16A6, LYVE1, SLC15A2, SLC15A1, DDR2, DDR1, KCNJ3, KCNJ2, KCNJ1, KCNJ6, KCNJ5, KCNJ4, KCNJ8, CACNG5, GPR137B, GPIHBP1, PTAFR, SIRPB1, TNFSF15, ECEL1, NCF2, KCNB2, DEGS1, CNTNAP2, IFNAR1,
ACVR1B, SSTR1, TM4SF5, SLC25A3, NOXO1, TPBG, PCDHB3, PCDHB2, PCDHB6, PCDHB4, SLMAP, CD160, CD163, MUC1, ADRB2, CD40LG, HOMER1, HCRTR1, NCMAP, CD200, HTR5A, CD1C, BTN1A1, CD19, BSND,
KLRK1, SCN2A, LMAN2, ADGRE5, ADGRE1, RXFP3, ROBO1, TRO, SLC26A2, GPR52, NPR1, JAG2, CHRNG, CHRND, CHRNE, JTB, MERTK, SLC5A1, SLC5A6, SLC6A2, SLC6A7, SLC6A4, SLC6A9, HTR6, HTR7,
ST14, TNFRSF13B, ATP6V1A, IL11RA, SELPLG, LILRA6, CD99, CD96, KLRC1, KLRC2, CD6, ADCYAP1R1, ABCC8, ABCC9, ABCC5, ABCC2, ABCC3, RYR1, ENPP2, ENPP3, ENPP1, CCKAR, SLC33A1, LAPTM5, HRH2,
HRH3, HRH1, TMPRSS11D, TMPRSS11E, GPR75, FLT3, GJA4, GJA5, GJA8, SLCO1B3, PIGR, NTRK3, GPR3, CMKLR2, GPR6, GPR4, PRLHR, AKAP9, NEO1, P2RY2, P2RY1, P2RY6, P2RY4, MEP1A, MEP1B,
NCSTN, SCARA5, FFAR2, FFAR3, ERBB3, IL12RB1, IL12RB2, GABRB2, PCDHA2, PCDHA3, PCDHA1, PCDHA7, PCDHA4, PCDHA5, PCDHA8, MTNR1B, MTNR1A, SLC16A5, PTPRS, PTPRG, PTPRF, PTPRD, PTPRC, PTPRB, PTPRA,
PTPRN, PTPRJ, PTPRH, KCNC4, PCDHB12, PCDHB11, PCDHB15, SLC25A14, SLC25A11, CLDN1, CLDN3, CLDN4, PTGDR2, TNFRSF1A, CCR6, PRRG1, PRRG2, MAL, SCN4A, CD48, CD47, CD46, CD40, KCNG2, MFSD2A,
GAS1, SCN10A, FCER2, CD79B, TRHDE, ATP12A, HCN1, IL17RB, TACSTD2, S1PR3, S1PR4, IL6, TLR2, TLR3, TLR1, TLR6, ADGRG1, IL27RA, MIP, RXYLT1, PODXL, CAPRIN1, MC1R, KLRF1, C1QTNF1,
OPCML, ADGRB1, SLC12A7, SLC12A3, SLC12A2, CCR1, CCR2, CCR3, CCR4, CCR5, CCR8, CCR9, CACNG2, ATP2B1, ATP2B4, CACNG4, PTPRN2, SLC10A1, SORL1, TACR3, TACR2, TACR1, ST3GAL5, C9, C7,
ZYX, IL1R1, ITPR3, OPN3, PCDH11X, IGF1R, OR51A1P, NOXA1, FASLG, SLC35A1, ASIC4, ASIC1, ASIC3, ASIC2, ABCB11, LTK, PROM1, CNGA1, BMPR2, MLANA, KL, TRPA1, HTR3B, HTR3A, ATP4A,
VSIG2, ADORA2A, ADORA2B, CD70, KCND3, SELL, BST2, LY6E, CMKLR1, TSPAN7, GOLM1, LIFR, BDKRB1, BDKRB2, RDH8, TNFSF8, SLC25A5, SLC25A4, IFNGR1, IFNGR2, ADRB1, ADRB3, TMPRSS2, ABCC11, GRID2,
MELTF, SLC1A4, SLC1A5, SLC1A6, SLC1A1, SLC2A8, SLC2A4, SLC2A2, CEACAM5, CEACAM4, CEACAM6, CEACAM8, CNIH3, CNIH2, BCAM, RHCE, FFAR1, SEMA4F, KCNQ5, KCNQ2, KCNQ3, KCNQ1, KIR2DL1, KIR2DL4, TRPC1,
ADGRG2, TRPC5, GPR39, GPR31, GPR32, GPR34, GPR37, LTB4R2, TYROBP, OPRM1, NTM, AVPR1B, AVPR1A, HPS1, MCHR1, EFNB3, EFNB1, C3AR1, APH1A, BMPR1B, ATRN, SELP, CNGB1, NLGN2, NLGN3,
RASA4, RASA1, RASA2, NLGN4Y, C8B, C8G, CHRNA1, CNGB3, KCNN4, KCNT2, P2RY11, DRD2, DRD1, ADAM9, F10, PPAN-P2RY11, P2RX7, SLC40A1, HHIP, DIABLO, FZD4, FZD6, KCNH5, KCNH7, KCNH6,
KCNH3, KCNH8, DLG4, GRIK5, KCNK18, TRAF2, TRAF3, TRAF5, TRAF6, NPR3, GRM8, GRM2, GRM3, ENG, PROM2, KCNU1, RNF31, GRIN2D, BIRC2, DAB2IP, TGFBR2, TGFBR1, IRS1, GABRA1, LILRB2,
NF1, IKBKB, TGFBR3, AGTR2, AGTR1, LHCGR, TNFRSF14, HCN3, STXBP5, KCNT1, RASAL1, RASAL3, RASAL2, C6, C5, PTK2B, CNGA2, CNGA3, CNGA4, F3, CHUK, RGMB, GRID1, HTRA2, SYNGAP1,
ITGA6, ITGA7, FCER1G, LRRN4, SHANK1, KCNA7, SCN1A, SLC6A20, LYN, EPHA7, EPHA6, EPHA5, KCNA10, SCN9A, KCNV2, EPHA10, CHRNA9, SLC6A13, SLC6A12, PLGRKT, KCNF1, SCN11A, SLC6A11, SLC6A17, SLC6A15,
CDHR1, NOX3, NOX4, AQP4, KCNS2, KCNS3, EDA2R, TM2D1, KCNK2, CAV1, HTR2B, KCNC2, TSPAN32, ABHD6, SLC24A2, SCN3A, DLG3, VWC2, PORCN, REEP2, IGDCC3, PRIMA1, GPNMB, SHISA6, VWC2L,
NRG1, CD22, ANK2, EPHB6, TENM2, TENM4, ABCA4, ICOS, GLRA3, GLRA4, PERP, EPS8, VAMP5, KCNMB1, OLFM3, OLFM2, OLFM1, CPT1C, SCARB1, KCNB1, ZDHHC2, BTLA, PRSS42P, UGT1A6, UGT1A1,
LRRTM4, SEMA6A, NETO1, NETO2, SLC6A3, SLC6A1, SLC6A6, SLC6A8, SLC6A19, SLC6A18, SACM1L, TMPRSS11A, TMPRSS11B, TMPRSS11F, EDA, PLAUR, PLPPR4, NRN1, TNFRSF18, KCNG1, KCNG3, KCNG4, AMHR2, NPNT, FLT3LG,
SCN7A, SLC11A2, ABHD12, SYT13, SYT11, ATP4B, KCND1, KCND2, TMPRSS9, SLC2A9, KCNQ4
